Xpc (xeroderma pigmentosum, complementation group C)
Mus musculus, TFLink, small-scale evidence

Targets (1):
- Cetn2 (centrin 2): inferred by curator [TRRUST]; PMID 29087512, 24607542
